neuroleptics
Homo sapiens, Harmonizome dataset GeneRIF Biological Term Annotations

Set type: biological term
Association: gene-biological term associations from literature-supported statements describing functions of genes
Measurement: association by literature curation

Genes (8):
ACE APOE COMT GNB3 GRIN2B HTR2A SLC6A3 TPH1
